Organism: Mus musculus
Source: DIANA-TarBase v9

Targets supported by HITS-CLIP (1):
- Afg3l2 (AFG3-like AAA ATPase 2)

microRNA: mmu-miR-6987-3p
